# EGLN3

Organism: Homo sapiens
Source: miEAA, NPInter mature

microRNAs (84):
hsa-miR-101-3p, hsa-miR-106a-3p, hsa-miR-106b-3p, hsa-miR-10a-3p, hsa-miR-122-3p, hsa-miR-1224-3p, hsa-miR-1264, hsa-miR-1286, hsa-miR-1299, hsa-miR-130a-3p, hsa-miR-130b-3p, hsa-miR-1323, hsa-miR-136-3p, hsa-miR-140-3p, hsa-miR-142-3p, hsa-miR-149-3p, hsa-miR-17-3p, hsa-miR-182-3p, hsa-miR-1827, hsa-miR-185-3p, hsa-miR-18a-3p, hsa-miR-18b-3p, hsa-miR-1911-3p, hsa-miR-20a-3p, hsa-miR-20b-3p,
hsa-miR-222-3p, hsa-miR-2278, hsa-miR-23a-3p, hsa-miR-298, hsa-miR-301a-3p, hsa-miR-301b-3p, hsa-miR-3065-3p, hsa-miR-3074-3p, hsa-miR-30a-3p, hsa-miR-30d-3p, hsa-miR-30e-3p, hsa-miR-31-3p, hsa-miR-3126-3p, hsa-miR-3128, hsa-miR-3148, hsa-miR-3154, hsa-miR-3169, hsa-miR-330-3p, hsa-miR-335-3p, hsa-miR-346, hsa-miR-34a-3p, hsa-miR-3666, hsa-miR-367-3p, hsa-miR-370-3p, hsa-miR-374a-3p,
hsa-miR-411-3p, hsa-miR-425-3p, hsa-miR-4270, hsa-miR-4288, hsa-miR-4295, hsa-miR-4308, hsa-miR-431-3p, hsa-miR-4311, hsa-miR-452-3p, hsa-miR-454-3p, hsa-miR-501-3p, hsa-miR-513a-3p, hsa-miR-519a-3p, hsa-miR-519b-3p, hsa-miR-519c-3p, hsa-miR-519d-3p, hsa-miR-526b-3p, hsa-miR-545-3p, hsa-miR-548o-3p, hsa-miR-548p, hsa-miR-5590-3p, hsa-miR-562, hsa-miR-570-3p, hsa-miR-579-3p, hsa-miR-607,
hsa-miR-612, hsa-miR-624-3p, hsa-miR-632, hsa-miR-744-3p, hsa-miR-767-3p, hsa-miR-873-5p, hsa-miR-875-3p, hsa-miR-93-3p, hsa-miR-936
